Organism: Xenopus laevis
Source: Alliance of Genome Resources disease annotations
Evidence codes: IEA electronic annotation

Associated genes (3):
- gip.L (gastric inhibitory polypeptide L homeolog): marker via orthology, IEA based on GIP (Hsa)
- gip.S (gastric inhibitory polypeptide S homeolog): marker via orthology, IEA based on GIP (Hsa)
- nfasc.S (neurofascin S homeolog): implicated via orthology, IEA based on NFASC (Hsa)

Further genes annotated to more specific terms (40):
- phox2b.L (paired like homeobox 2B L homeolog)
- hspa5.L (heat shock protein family A (Hsp70) member 5 L homeolog)
- ambra1.S (autophagy/beclin-1 regulator 1 S homeolog)
- lbx1.L (ladybird homeobox 1 L homeolog)
- snca.S (synuclein alpha S homeolog)
- coq2.L (coenzyme Q2 4-hydroxybenzoate polyprenyltransferase L homeolog)
- lbx1.S (ladybird homeobox 1 S homeolog)
- slc1a1.S (solute carrier family 1 (neuronal/epithelial high affinity glutamate transporter, system Xag), member 1 S homeolog)
- snca.L (synuclein alpha L homeolog)
- fas.S (Fas cell surface death receptor S homeolog)
- slc1a1.L (solute carrier family 1 (neuronal/epithelial high affinity glutamate transporter, system Xag), member 1 L homeolog)
- myo1h.L (myosin IH L homeolog)
- nup62.L (nucleoporin 62kDa L homeolog)
- atxn1.S (ataxin 1 S homeolog)
- hspa5.S (heat shock protein family A (Hsp70) member 5 S homeolog)
- atxn7.L (ataxin 7 L homeolog)
- atxn2.S (ataxin 2 S homeolog)
- dbh.S (dopamine beta-hydroxylase (dopamine beta-monooxygenase) S homeolog)
- atp2b3.S (ATPase, Ca++ transporting, plasma membrane 3 S homeolog)
- pde10a.L (phosphodiesterase 10A L homeolog)
- igf2.S (insulin like growth factor 2 S homeolog)
- atp2b3.L (ATPase, Ca++ transporting, plasma membrane 3 L homeolog)
- bdnf.L (brain-derived neurotrophic factor L homeolog)
- bdnf.S (brain-derived neurotrophic factor S homeolog)
- phox2b.S (paired like homeobox 2B S homeolog)
- atxn7.S (ataxin 7 S homeolog)
- vac14.L (Vac14 homolog L homeolog)
- atxn1.L (ataxin 1 L homeolog)
- igf2.L (insulin like growth factor 2 L homeolog)
- dbh.L (dopamine beta-hydroxylase (dopamine beta-monooxygenase) L homeolog)
- tbp.L (TATA-box binding protein L homeolog)
- slc6a6.L (solute carrier family 6 member 6 L homeolog)
- elp1.S (elongator acetyltransferase complex subunit 1S homeolog)
- atxn2.L (ataxin 2 L homeolog)
- slc6a6.S (solute carrier family 6 member 6 S homeolog)
- tbp.S (TATA-box binding protein S homeolog)
- aptx.L (aprataxin L homeolog)
- myo1h.S (myosin IH S homeolog)
- ambra1.L (autophagy/beclin-1 regulator 1 L homeolog)
- pde10a.S (phosphodiesterase 10A S homeolog)

Disease: autonomic nervous system disease
A peripheral nervous system disease that is located in the autonomic nervous system.
Identifier: DOID:11465
Synonyms: ANS (autonomic nervous system) diseases; ANS Disease; ANS diseases; Autonomic Central Nervous System Diseases; Autonomic Disease; Autonomic Diseases
Parent terms: is a peripheral nervous system disease
Child terms with annotated genes: congenital central hypoventilation syndrome (8); Primary Dysautonomias (32)
